Gene set: PMC5016207 F2
Species: Homo sapiens
Database: Enrichr library PFOCR Pathways 2023
Study: PMC5016207
Set type: genes read from a pathway figure of a published paper
Resource: https://pfocr.wikipathways.org/

Genes (16):
SI, SF1, WT1, DHH, GATA4, MET, AMH, TGFBR3, CRHR1, IGF1, HGF, PDGFB, NR4A1, ARX, KIT, AMHR2
